Organism: Xenopus laevis
Source: Alliance of Genome Resources disease annotations
Evidence codes: IEA electronic annotation

Associated genes (2):
- zrsr2.L (zinc finger (CCCH type), RNA binding motif and serine/arginine rich 2 L homeolog): implicated via orthology, IEA based on ZRSR2 (Hsa)
- KIAA0753.S (KIAA0753 S homeolog): implicated via orthology, IEA based on KIAA0753 (Hsa)

Further genes annotated to more specific terms (13):
c2cd3.S, ddx59.L, ift57.S, intu.S, nek1.L, nek1.S, ofd1.L, rab34.L, rab34.S, scnm1.L, tbc1d32.L, tctn3.L, tmem107.L

Disease: orofaciodigital syndrome
A syndrome that is characterized by malformations of the face, oral cavity, and digits.
Identifier: DOID:4501
Synonyms: dysplasia linguofacialis; Gorlin Psaume syndrome; oral-facial-digital syndrome; orodigitofacial dysostosis; orodigitofacial syndrome; oro-facio-digital syndrome
Parent terms: is a dysostosis; is a syndrome; is a Sex Chromosome Disorders; is a Multiple Abnormalities; is a Craniofacial Abnormalities
Child terms with annotated genes: orofaciodigital syndrome I (1); orofaciodigital syndrome IV (1); orofaciodigital syndrome V (1); orofaciodigital syndrome IX (1); orofaciodigital syndrome XIV (1); orofaciodigital syndrome II (2); orofaciodigital syndrome XIX (1); orofaciodigital syndrome XVIII (1); orofaciodigital syndrome XX (2); orofaciodigital syndrome XVI (1); orofaciodigital syndrome XVII (1)
